axial mesoderm structural organization
Danio rerio, Gene Ontology annotations

The process that contributes to the act of creating the structural organization of the axial mesoderm. This process pertains to the physical shaping of a rudimentary structure.

Identifier: GO:0048331
Synonyms: axial mesoderm structural organisation
Parent terms: is a mesoderm structural organization; part of axial mesoderm morphogenesis
Aspect: biological process
Evidence codes: IMP mutant phenotype

Genes annotated directly (1):
- cdh2 (cadherin 2, type 1, N-cadherin (neuronal)): acts upstream of or within, IMP PMID:18045497
